Organism: Drosophila melanogaster
Source: FlyEnrichr library GO Biological Process GeneRIF
Set type: genes linked to the term through PubMed papers that mention both

Genes (10):
Actbeta, barc, bcd, dpp, esg, Gcn5, mira, pros, sc, Tig

Gene set: cell fate determination (GO:0001709)
